Organism: Canis lupus familiaris
Source: Gene Ontology annotations
Aspect: biological process
Evidence codes: IEA electronic annotation

Genes annotated directly: involved in, IEA (12):
AGO2, CNOT1, CNOT7, CPEB3, DHX36, HELZ, TNRC6B, TNRC6C, TOB1, ZFP36, ZFP36L1, ZFP36L2

GO term: positive regulation of nuclear-transcribed mRNA catabolic process, deadenylation-dependent decay
Any process that activates or increases the frequency, rate or extent of nuclear-transcribed mRNA catabolic process, deadenylation-dependent decay.
Identifier: GO:1900153
Synonyms: positive regulation of deadenylation-dependent mRNA decay; positive regulation of mRNA breakdown, deadenylation-dependent decay; positive regulation of mRNA catabolic process, deadenylation-dependent; positive regulation of mRNA catabolic process, deadenylylation-dependent; positive regulation of mRNA catabolism, deadenylation-dependent; positive regulation of mRNA catabolism, deadenylylation-dependent
Parent terms: is a positive regulation of mRNA catabolic process; is a regulation of nuclear-transcribed mRNA catabolic process, deadenylation-dependent decay
Regulates: positively regulates nuclear-transcribed mRNA catabolic process, deadenylation-dependent decay
